microRNA set: GO0046339 diacylglycerol metabolic process
Species: Mus musculus
Database: miEAA, miRWalk GO mature

microRNAs (3):
mmu-miR-15a-5p, mmu-miR-17-5p, mmu-miR-340-5p
